outer layer of the larval mushroom body
Drosophila melanogaster, Alliance of Genome Resources curated wild-type expression

Outer layer of the third instar larval mushroom body, encompassing the pedunculus and lobes. It is surrounded by the surface layer. Part of the larval-born gamma type Kenyon cells are contained in this layer.

Identifier: FBbt:00110201
Parent terms: is a synaptic neuropil layer; is a mushroom body neuropil subdivision; part of embryonic/larval mushroom body

Genes expressed here (6):
- Tab2 (TAK1-associated binding protein 2): (third instar larval stage, in situ reporter) PMID:20702697
- neur (neuralized): (third instar larval stage, in situ reporter) PMID:20702697; (third instar larval stage, in situ reporter)
- fru (fruitless): (third instar larval stage, in situ reporter) PMID:20702697; (third instar larval stage, in situ reporter)
- Mef2 (Myocyte enhancer factor 2): (third instar larval stage, in situ reporter) PMID:20702697
- scb (scab): (third instar larval stage, in situ reporter); (third instar larval stage, in situ reporter) PMID:20702697
- ey (eyeless): (third instar larval stage, in situ reporter) PMID:20702697; (third instar larval stage, in situ reporter)
